neurodevelopmental disorder with speech delay and behavioral abnormalities
Homo sapiens, Rat Genome Database disease ontology annotations

An autosomal dominant intellectual developmental disorder characterized by delayed motor, speech, and/or cognitive development beginning in infancy or early childhood and behavioral abnormalities that has material basis in heterozygous mutation in the UBR5 gene on chromosome 8q22.

Identifier: DOID:0070710
Synonyms: NEDSBH
Parent terms: is a autosomal dominant intellectual developmental disorder
Evidence codes: IAGP association of genotype and phenotype

Genes annotated directly (1):
- UBR5 (ubiquitin protein ligase E3 component n-recognin 5): IAGP from ClinVar; IAGP from OMIM; IAGP from ClinVar PMID:25741868
